Cell type: CD4+ T cell, Undefined, Melanoma
Species: Homo sapiens
Database: CellMarker 2.0
Cell Ontology: CL:0000624
Papers: A gene expression signature of TREM2 hi macrophages and γδ T cells predicts immunotherapy response. Nature communications 2020 (PMID 33033253) | Single-cell RNA-sequencing analyses identify heterogeneity of CD8+ T cell subpopulations and novel therapy targets in melanoma. Molecular therapy oncolytics 2021 (PMID 33575475)
Tissue: Undefined
Condition: Melanoma

Marker genes (2):
- CD3: experiment (PMID 33033253)
- CD4 (CD4 molecule): experiment (PMID 33033253, 33575475)
